Organism: Homo sapiens
Source: Enrichr library Orphanet Augmented 2021
Set type: genes associated with a disease
Resource: http://www.orphadata.org/

Genes (101):
ACLY, ACTN4, AGRN, AJUBA, ALDH18A1, ANLN, ARHGAP39, ARTN, CCNA2, CCNB1, CCNB2, CCNE1, CDC20, CDCA4, CDCA5, CDCA8, CDH24, CDH3, CDT1, CHPF, CTXN1, CYSRT1, DDR1, DYNC2I2, E2F7,
EFNA3, ENO1, EPHA2, EPS8L2, ETV4, EZR, FIBCD1, GAPDH, GJB3, GOLGA2P10, H2AX, HMGA1, ITGA3, KIF20A, KIF2C, KIF4A, KIFC1, KPNA2, KRT19, LEMD1, LMNB2, LRRC42, LRRC8A, MTHFD1L, NAT14,
NECTIN1, NMU, NXPH4, PADI1, PAFAH1B3, PFKP, PIMREG, PKM, PKMYT1, PKP3, PLK1, PLXNA1, PPME1, PPP1R13L, PRC1, PRMT5, PTTG1, PYCR1, QSOX2, RACGAP1, RECQL4, RHOV, RNF39, S100A2, SACK1D,
SAPCD2, SFN, SH2D5, SLC1A5, SLC2A1, SLC52A2, SLC6A9, SLC7A1, SLC7A5, SOX15, SP6, SPINDOC, SQLE, TCF3, TEDC2, TENT5B, TLCD3A, TOMM34, TPX2, TRAF4, TRIM28, TRIP13, TUBB3, TUBB4B, UBE2S,
WDR54

Gene list: Hereditary cryohydrocytosis with reduced stomatin ORPHA:168577
